Gh1 (growth hormone 1)
Rattus norvegicus, TransmiR v3, literature

Regulated microRNAs, direction not stated (1):
- rno-mir-29b: PMID 19236699
